Anoctamin
Homo sapiens, Harmonizome dataset InterPro Predicted Protein Domain Annotations

Link: https://www.ebi.ac.uk/interpro/entry/IPR007632
Set type: protein domain
Association: protein-protein domain associations by sequence similarity to domain signatures
Measurement: association by computational motif search

Genes (10):
ANO1, ANO10, ANO2, ANO3, ANO4, ANO5, ANO6, ANO7, ANO8, ANO9
